Cell type: Resting regulatory T cell, Liver, Hepatocellular Carcinoma
Species: Homo sapiens
Database: CellMarker 2.0
Papers: Understanding initiation and progression of hepatocellular carcinoma through single cell sequencing. Biochimica et biophysica acta. Reviews on cancer 2022 (PMID 35304295)
Tissue: Liver
Condition: Hepatocellular Carcinoma

Marker genes (3):
- LEF1 (lymphoid enhancer binding factor 1): review (PMID 35304295)
- IL2RA (interleukin 2 receptor subunit alpha): reported as CD25; review (PMID 35304295)
- FOXP3 (forkhead box P3): review (PMID 35304295)
